Organism: Homo sapiens
Source: Enrichr library GWAS Catalog 2025
Set type: genes mapped to variants associated with a trait
Resource: https://www.ebi.ac.uk/gwas

Genes (320):
ABCA7, ABCG4, ABO, ACKR1, ACOXL, ADAM19, ADCY5, ADGRL4, AKAP11, AKAP13, AMPD3, ANK1, ANP32E, ANTXR2, ARHGAP15, ARHGAP25, ARHGAP45, ARID5B, ARRDC2, ASB3, ATAD5, ATF7, ATP13A1, ATP5MF, ATP5MF-PTCD1,
ATXN1, ATXN2, BAIAP2L1, BAZ2B, BCL2, BCL2L11, BCL2L13, BCL6, BEND3, BEND7, BORCS5, BRD3, BRI3, BSPRY, C3AR1, CA11, CALR3, CASP8, CCDC125, CCR7, CD244, CD69, CDA, CDK13, CDK6,
CDKN2A, CEBPD, CEBPE, CELA3A, CFAP61, CFB, CHD7, CHSY1, CLEC16A, CLEC4M, CLOCK, CMIP, CNIH3, CNN2, COBLL1, COL2A1, COPS3, COX5A, CPSF4, CREB5, CRYBA2, CSF1R, CSF3, CSF3R, CX3CR1,
CXCL2, CXCL6, CXCR2, CYP19A1, DAGLB, DCAF12, DCPS, DENND1B, DENND2D, DENND4A, DNMT3A, DOCK8, DOK2, DTHD1, EBF1, EGF, EHD4, ELF1, ELMO1, EPS15L1, ERH, ETS1, FADS2, FAF1, FAM177A1,
FAM220A, FAM241A, FAM43A, FAM53B, FKBP5, FLACC1, FLT3, FOXJ2, FOXP1, FPR1, FPR3, GATA2, GATA3, GCKR, GIMAP7, GJB7, GLCCI1, GLG1, GMIP, GOLPH3L, GPR75-ASB3, GRK5, GRK6, GTF3C1, HDAC7,
HELZ, HIVEP1, HLA-B, HLA-DMA, HLA-DQA1, HLA-G, HNF4A, HNRNPH1, HORMAD1, HORMAD2, ICAM5, IFI16, IFITM2, IFNA2, IKZF1, IL18R1, IL1A, IL1RN, IL27RA, IL2RA, IL33, IL33R, IL7, IL7R, IQGAP1,
IRAK1, IRF4, IRF8, ISM2, ITGA4, ITGAL, ITPKA, JAML, JAZF1, JMJD1C, JPH2, KALRN, KANSL1, KCNE4, KCNN4, KDELR2, KDM2B, KDM4B, KIT, KLF12, KLF2, KLF3, KLRC2, KLRC3, KRI1,
LCT, LDLRAD3, LEPR, LIN54, LIPA, LMTK1, LST1, LY75, LY75-CD302, MACROH2A1, MAPRE3, MAPT, MARCHF8, MARK3, MARK4, MED24, MERTK, MFSD2B, MICA, MINK1, MLXIPL, MOSPD2, MPO, MRTFA, MXD3,
MYB, NCLN, NEU1, NFATC1, NFKB1, NINJ2, NKG7, NLRC5, NLRP3, NR3C1, NR3C2, NUP160, PCGF3, PEX7, PHF23, PIGL, PIK3R3, PLAGL1, PLAUR, PLCB1, PLEK, PLPP3, PPIL6, PPP2R3A, PPP2R3C,
PREX1, PRKD3, PSMD13, PTCD1, PTEN, RAB11A, RAD50, RAP1GAP2, RBMS1, RBPMS, RCL1, RIN3, RIPOR2, RPAP2, RSPO3, S1PR4, SACK1E, SAE1, SBNO1, SCD5, SCML4, SEC31A, SEPTIN9, SETD2, SFI1,
SH2D3C, SIGLEC5, SLC25A24, SLC2A1, SLC35D1, SLC44A4, SLC47A1, SLC4A1, SLC7A5, SLC8A1, SLC9A7, SLCO1B1, SNAPC4, SOX7, SP1, SPEF1, SPHK2, SPRED2, SPTA1, SQSTM1, STAT5B, STK11, STXBP5, STXBP6, TAF8,
TBC1D1, TBC1D14, TBC1D8, TEF, TENT5A, TERT, TET2, THADA, TLE4, TMEM131, TNFRSF13B, TNFRSF1A, TNRC6B, TOP2A, TRAF3, TRAP1, TRMT1, TSPOAP1, TYK2, UBE2L3, UBE2O, ULK3, UMAD1, USP49, VCAM1,
VSIR, VSTM4, WIPI1, XKR5, ZBTB1, ZBTB16, ZBTB38, ZC2HC1A, ZC3H18, ZC3H7A, ZCWPW2, ZFP36L2, ZGPAT, ZMIZ1, ZNF366, ZNF398, ZNF516, ZNF800, ZNF831, ZNRF3

Gene list: NEUTROPHIL PERCENTAGE OF WHITE CELLS
